Organism: Homo sapiens
Source: Enrichr library Rummagene signatures
Set type: gene sets mined from supplementary tables of open-access papers
Resource: https://rummagene.com/

Labelled down (16):
AASS, BNIP3L, CAT, CYB5A, EPS15, FIS1, GABARAPL2, HSD17B4, MYO19, NSDHL, OPTN, PDCD6IP, RAB11A, TOMM7, VAMP8, VPS41

Gene set: PMC8339352-Table 1.xlsx-Virus infected-Down-regulated 1
Study: PMC8339352
